HSP90AA5P (Homo sapiens): relations recorded in curated interaction databases

HSP90AA5P interacts with AGO1 (BioGRID) [PMID 33961781]; AGO3 (IntAct/BioGRID) [PMID 26186194, 28514442, 33961781]; AGO4 (BioGRID) [PMID 33961781]; AKT3 (IntAct/BioGRID) [PMID 28514442, 33961781]; AMACR (IntAct/BioGRID) [PMID 28514442, 33961781]; AMHR2 (BioGRID) [PMID 33961781]; ANLN (BioGRID) [PMID 31586073]; AURKB (IntAct/BioGRID) [PMID 26186194, 28514442, 31586073]; AURKC (IntAct/BioGRID) [PMID 26186194, 28514442, 33961781]; BAG1 (BioGRID) [PMID 34428256]; BTK (BioGRID) [PMID 33961781]; C1QL4 (IntAct/BioGRID) [PMID 28514442, 33961781]; CCDC117 (BioGRID) [PMID 33961781]; CDC37 (BioGRID) [PMID 33961781]; CDK11A (IntAct/BioGRID) [PMID 28514442, 33961781]; CDK13 (IntAct/BioGRID) [PMID 26186194, 28514442, 33961781]; CDK14 (IntAct/BioGRID) [PMID 26186194, 28514442, 33961781]; CDK15 (IntAct/BioGRID) [PMID 26186194, 28514442, 33961781]; CDK18 (BioGRID) [PMID 26186194, 28514442, 33961781]; CDK3 (IntAct/BioGRID) [PMID 26186194, 28514442, 33961781]; CDK4 (IntAct/BioGRID) [PMID 26186194, 28514442, 33961781]; CDK6 (IntAct/BioGRID) [PMID 26186194, 28514442, 33961781]; CDK7 (IntAct/BioGRID) [PMID 26186194, 28514442, 33961781]; CDK8 (IntAct/BioGRID) [PMID 26186194, 28514442, 33961781]; CDK9 (IntAct/BioGRID) [PMID 26186194, 28514442, 33961781].
HSP90AA5P interacts with CDKL1 (IntAct/BioGRID) [PMID 26186194, 28514442, 33961781]; CDKL2 (IntAct/BioGRID) [PMID 26186194, 28514442, 33961781]; CDKL4 (IntAct/BioGRID) [PMID 26186194, 28514442, 33961781]; CHMP4C (BioGRID) [PMID 31586073]; DDHD2 (IntAct/BioGRID) [PMID 26186194, 28514442, 33961781]; DES (BioGRID) [PMID 22939629]; DLD (IntAct) [PMID 29128334]; DLST (IntAct) [PMID 29128334]; DNM1L (IntAct) [PMID 29128334]; DONSON (BioGRID) [PMID 33961781]; ECT2 (BioGRID) [PMID 31586073]; FKBP4 (IntAct/BioGRID) [PMID 28514442, 33961781]; FKBP6 (IntAct/BioGRID) [PMID 26186194, 28514442, 33961781]; GBP2 (IntAct/BioGRID) [PMID 28514442, 33961781]; GUCY2D (BioGRID) [PMID 33961781]; HSD17B10 (IntAct) [PMID 29128334]; HSP90AA1 (BioGRID) [PMID 22939629, 33961781]; HSP90AB1 (BioGRID) [PMID 22939629, 33961781]; INSRR (BioGRID) [PMID 33961781]; ITK (IntAct/BioGRID) [PMID 28514442, 33961781]; JUN (IntAct) [PMID 25609649]; KIF20A (BioGRID) [PMID 31586073]; KIF23 (BioGRID) [PMID 31586073]; KSR2 (BioGRID) [PMID 33961781]; LARP7 (BioGRID) [PMID 29845934].
HSP90AA5P interacts with LIMK1 (BioGRID) [PMID 33961781]; MAP2K2 (IntAct/BioGRID) [PMID 28514442, 33961781]; MAP3K14 (IntAct/BioGRID) [PMID 28514442, 33961781]; MAP3K6 (IntAct/BioGRID) [PMID 28514442, 33961781]; MCAM (BioGRID) [PMID 22939629]; MEPCE (BioGRID) [PMID 29845934]; MYLK4 (IntAct/BioGRID) [PMID 26186194, 28514442, 33961781]; NTRK3 (IntAct/BioGRID) [PMID 32707033]; OPA1 (BioGRID) [PMID 22939629]; PARK7 (IntAct) [PMID 29128334]; PCBP1 (IntAct/BioGRID) [PMID 26186194, 28514442, 33961781]; PDGFRB (BioGRID) [PMID 33961781]; PDIK1L (IntAct/BioGRID) [PMID 28514442, 33961781]; PINK1 (BioGRID) [PMID 33961781]; PKN3 (BioGRID) [PMID 33961781]; PPP5C (IntAct/BioGRID) [PMID 28330616]; PSKH2 (IntAct/BioGRID) [PMID 26186194, 28514442, 33961781]; PTGES3 (BioGRID) [PMID 33961781]; RECQL4 (BioGRID) [PMID 29229926]; RIPK4 (BioGRID) [PMID 33961781]; RPL17 (BioGRID) [PMID 22939629]; RPL18 (BioGRID) [PMID 22939629]; RPL5 (BioGRID) [PMID 22939629]; RPL7 (BioGRID) [PMID 22939629]; RPS16 (BioGRID) [PMID 22939629].
HSP90AA5P interacts with RPS6KA4 (BioGRID) [PMID 33961781]; RPS6KB2 (BioGRID) [PMID 33961781]; RPS8 (BioGRID) [PMID 22939629]; SGK2 (BioGRID) [PMID 33961781]; SMYD3 (IntAct/BioGRID) [PMID 26186194, 28514442, 33961781]; SOAT1 (IntAct) [PMID 29128334]; SOD1 (IntAct) [PMID 29128334]; SRMS (BioGRID) [PMID 33961781]; STIP1 (IntAct/BioGRID) [PMID 28514442, 33961781]; STK11 (IntAct/BioGRID) [PMID 28514442, 33961781]; STK32C (IntAct/BioGRID) [PMID 26186194, 28514442, 33961781]; STK35 (IntAct/BioGRID) [PMID 28514442, 33961781]; STK36 (BioGRID) [PMID 33961781]; STYK1 (BioGRID) [PMID 33961781]; TEAD1 (BioGRID) [PMID 33961781]; TESK2 (IntAct/BioGRID) [PMID 28514442, 33961781]; TSSK6 (IntAct/BioGRID) [PMID 32707033, 33961781]; UNC45B (BioGRID) [PMID 33961781]; UQCRC1 (BioGRID) [PMID 22939629]; WWOX (BioGRID) [PMID 30619736]; YES1 (IntAct/BioGRID) [PMID 28514442, 33961781]; ZNF597 (BioGRID) [PMID 33961781].